Organism: Homo sapiens
Source: Orphanet rare diseases and associated genes

Associated genes (1):
- DAG1 (dystroglycan 1): disease-causing germline mutation(s), PMID:14678799 PMID:21388311

Disease: Alpha-dystroglycan-related limb-girdle muscular dystrophy R16
A form of limb-girdle muscular dystrophy characterized by slowly-progressive, mainly proximal, muscle weakness presenting in early childhood (with difficulties walking and climbing stairs) and mild to severe intellectual disability. Additional manifestations reported include microcephaly, mild increase in thigh or calf muscles, and contractures of the ankles.
Identifier: ORPHA:280333
Parent terms: is a Congenital disorder of glycosylation with neurological involvement; is a Autosomal recessive limb-girdle muscular dystrophy; is a Primary qualitative or quantitative defects of alpha-dystroglycan; is a Rare syndromic intellectual disability without multiple congenital anomalies/dysmorphic syndrome
